# uterus adenomyosis

Organism: Mus musculus
Source: Mouse Genome Informatics, Mammalian Phenotype annotations of single-gene genotypes

a benign invasion of myometrium by endometrial tissue

Genes whose perturbation gives this phenotype (4):
- Fshr (follicle stimulating hormone receptor): Fshr<tm1Saco>/Fshr<+> PMID:12193578
- Drd2 (dopamine receptor D2): Drd2<tm1Low>/Drd2<tm1Low> PMID:9247267
- Klf11 (Kruppel-like transcription factor 11): Klf11<tm1Czs>/Klf11<tm1Czs> PMID:23555910
- Cyp11b1 (cytochrome P450, family 11, subfamily b, polypeptide 1): Cyp11b1<tm1Chjk>/Cyp11b1<tm1Chjk> PMID:19029289

Identifier: MP:0009221
Synonyms: adenomyometritis; adenomyosis; adenomyosis uteri; endometriosis interna; endometriosis of myometrium; endometriosis uterina
Parent terms: is a abnormal uterus morphology
